regulation of collateral sprouting in absence of injury
Danio rerio, ZFIN single-gene phenotypes, by affected structure or process

Any process that modulates the frequency, rate or extent of collateral sprouting in the absence of injury.

Identifier: GO:0048696
Parent terms: is a regulation of collateral sprouting
Regulates: regulates collateral sprouting in absence of injury
Aspect: biological process

Genes whose perturbation gives this phenotype (2):
- tot: (process quality) tot<p5THBD/p5THBD> ZDB-PUB-130201-23
- plxna3 (plexin A3): (process quality) plxna3<p55emcf/p55emcf> ZDB-PUB-130201-23
